Organism: Homo sapiens
Source: Gene Ontology annotations
Aspect: molecular function
Evidence codes: IBA biological aspect of ancestor; IDA direct assay

Genes annotated directly (1):
- CD1C (CD1c molecule): enables, IDA PMID:21167756; IBA

Genes annotated directly: enables, IBA (4):
- CD1D (CD1d molecule)
- CD1E (CD1e molecule)
- CD1B (CD1b molecule)
- CD1A (CD1a molecule)

Complexes and other annotated entities (1):
- CD1B-B2M complex: enables, IDA PMID:16874306

GO term: endogenous lipid antigen binding
Binding to an endogenous cellular lipid antigen.
Identifier: GO:0030883
Parent terms: is a lipid antigen binding
